Organism: Caenorhabditis elegans
Source: Gene Ontology annotations
Aspect: biological process
Evidence codes: IBA biological aspect of ancestor; IMP mutant phenotype

Genes annotated directly (3):
- adr-1 (A-to-I RNA editing regulator adr-1): involved in, IMP PMID:12426375; IMP PMID:24508457; IMP PMID:25373143; IMP PMID:26917557; 2 more
- adr-2 (Double-stranded RNA-specific adenosine deaminase adr-2): involved in, IMP PMID:12426375; IMP PMID:25373143; IMP PMID:28925356; IBA
- D2005.1 (A to I editase domain-containing protein): involved in, IBA

Further genes annotated to more specific terms (1):
JC8.4

GO term: adenosine to inosine editing
The conversion of an adenosine residue to inosine in an RNA molecule by deamination.
Identifier: GO:0006382
Parent terms: is a base conversion or substitution editing
Child terms with annotated genes: tRNA wobble adenosine to inosine editing (1)
